# CBEPA (mouse)

Organism: Mus musculus
Source: Enrichr library TRANSFAC and JASPAR PWMs
Set type: genes with a predicted binding motif of a transcription factor near the promoter
Resource: http://jaspar.genereg.net/html/DOWNLOAD/

Genes (1762):
Gabra5, Or2ak5, Pcdh15, Polr3d, Vmn1r204, Msi2, Gm5142, Slc25a3, Rbm46, Yipf7, Vmn1r129, Or4e5, Or2ag1, H2-M11, Tceanc2, Smg8, Sh3bgrl, H2bc18, Or8b39, Or2y3, Lmo2, Gm10147, Or10a2, Caskin1, Or9g3,
Prps2, Stpg2, Rpl35, Tmed11, Col4a5, Ms4a20, Fmo3, Vmn2r67, Trmt13, Vwc2l, Vmn2r11, Mill2, Mmp20, Tspan12, Tmprss11b, Ms4a13, Or5w8, Or8k1, LOC100040031, Tex15, Duxbl1, Sele, Syf2, Or5b122, Slco1a8,
Tdpoz1, Fgf17, Rtl5, Zbbx, Or4c31, Serping1, Or10p21, Or5l13, Ermard, Vcan, Cbx1, Spink1, Ptges2, Bmp10, Dsn1, Vmn1r249, Or6c76b, Rpl4, Or9m1, Rabif, Gabarapl2, Vps53, Sri, Tas2r109, Rbpjl,
Riox2, Try5, Atosb, Neurod4, Plekhb1, Mgrn1, Timeless, Arhgap1, Nlrp1b, Vmn1r76, Zfp267, Tyw5, H2-M10.4, Krtap9-20, Igsf6, Stk32a, Gabre, Dbr1, Ttc28, Ovgp1, Hars2, Or4f61, Zfp599, Ppp2r2a, Mycbpap,
Pcdhb18, Crx, Daam1, Ints5, H2-Q7, Cblb, Ythdf3, Amhr2, Thap11, Or5b119, Pggt1b, Or4c120, Tprkb, Klf8, Or6c74, Bmper, Rfc3, Or5w16, Tas2r115, Or4f53, Ceacam13, C87436, Il9, Arhgef33, Ifrd2,
Gm8267, Rangap1, Slc60a2-ps2, Ang3, Rad51c, Chil3, Rnf128, Fgl1, Pabpc1l, Or5b113, Or4k77, Rbm44, Clcn3, Or7e176, Pde8b, A630073D07Rik, Olfm4, Or52l1, Ccl27a, Ubtd1, Nol4, Gm1322, Nol12, Or6k14, Flrt2,
Vmn2r55, Arfgef1, Or2w6, Cyp4a29, Adam1a, Trpv2, Gzmc, C77370, Dnaaf6rt, Akr1e1, Myocos, Nrdc, Slu7, Pde12, P2ry10, Cebpd, Gpr52, Adra2a, Gpr150, Odad4, Ebna1bp2, Cyth3, Or4l1, Retnla, Acap2,
Inpp5d, Sulf1, Cenps, Or8g2b, Vmn2r77, Traf3ip2, Pcdha3, Fshb, Zfp953, Trub2, Cibar1, Rbm17, Pcsk1, Nemp1, Tas2r116, Ppp1r1c, Or6b6, Gm14819, Pyroxd1, Rnf144b, Phc3, Tmem107, Gm4832, Gp5, Med1,
Ghdc, Or52s1b, LOC100039574, Larp4, Ltbp4, Vmn2r74, Mgat2, Or14j6, Or6d14, Vmn2r46, Taar7e, Gpatch4, Vmn1r225, Or13a1, Vmn2r98, Adam21, Or10ag54, Zfp72, Herc3, Or12d16-ps1, Pelo, Fam133b, Hoxa10, Rab27a, Klhl32,
Tmem177, Or13a22, Vmn1r218, Vmn1r8, Or6c213, Lipa, Or13a25, Or2ak7, Vmn2r95, Reps1, Cimip2a, Mrpl22, Vmn1r222, Mical1, Ubl7, Tceal7, Slc7a14, Hmgb4, Snx12, Or7d9, Hfm1, Ppa2, Lix1, Rap1gds1, Suz12,
Msantd3, Elane, Cavin4, Cts6, Vmn1r260, Hspb1, Armh4, Ascl3, Or5ac19, Dync2h1, Cryge, Parp6, LOC100040022, Or5an10, Nox3, Fpr-rs3, Id4, Il11ra2, Sult2b1, Rabl6, Nudt13, Hirip3, Itch, Cd3g, Or4c29,
Epc1, Agtr1b, Vmn1r22, Prl8a8, Pccb, Vmn1r224, Scg5, Or8g28, Slc16a10, Ttll1, Vmn2r107, Pa2g4, Or8d2b, Setd7, Adpgk, Mrgprb2, Triqk, Vmn1r177, Or11h4, Odf4, LOC100302688, Tspo, Fv1, Parp4, Zdhhc15,
Khdc1b, Vmn2r105, Wdr93, Nfkbil1, Pmm1, Fntb, Nps, Itih4, Ubxn11, Krtap10-31, Cyp2c65, Or8k27, Chst10, Cend1, Mep1a, Rhot1, Nptn, Csn1s1, 4933405O20Rik, Nudt17, Zfp42, Tas2r113, Tmx1, Kctd9, Specc1l,
Zfp53, Ptpn22, Bkgd, Ppp4r3c1, Tdo2, Or12e9, Ccdc66, Or6c219, Mapk13, Spata31e2, Abcf1, Cpeb2, Rnf181, Cnot1, Higd1c, Vsig1, Klra15, Macrod1, Or10al6, Lama2, Clp1, Zfp57, Slc26a4, Or2b4, Or8c17,
Vps72, Kdm3a, Or2b2, Mrps30, Or5w1, BC048502, Or2f1b, Zfp758, Ttc5, Or14c43, Cox8a, Egln3, Mphosph10, Or8g17, Ptpn11, Arrdc1, Naa50, Dpm2, Chil4, Kif22, Bmp5, Try10, Or7g16, Or52a33, Pf4,
Vmn1r83, Ubr1, Ptprd, Fcgr3, Zfp689, Rilpl2, Sgms1, Exoc6b, Gsg1, Adhfe1, Upp2, Ciroz, Pjvk, Nphp1, Hydin, Or5h24-ps1, Or52z13, Chml, Or6c33, Sos1, Or6c206, Vmn2r89, Serf1, Efemp1, Or2h2c,
Zfp617, Rec114, Serpinb3d, Nxpe4, Hopx, Gm5886, Or2ak4, Elf4, Dph7, Or2y1c, Taf1d, Sft2d3, Ankrd33b, Mfap1b, Or4c12b, Dop1a, Or52s19, Gm10096, Rorb, Or8b1c, Ceacam11, Ang6, Pkhd1, Cd101, Ntn4,
Or2w25, Sgk3, Zc3h12a, Mrpl24, Trim42, Rps15, Phc2, Sval2, Oacyl, Vmn1r113, Ang, Cd3d, Or6c205, Trim17, Oosp1, Mrpl45, Pex5l, Prss40, Mst1r, Agmat, Il11ra3, Phlda1, Tas2r110, Prg2, Or52k2,
Cerk, Zswim2, Faf1, Majin, Or10p1, Chodl, Mcpt4, AU041133, Pip4p1, Fabp4, Nr1h2, Kif24, Cadm2, Dab2, Kmt5a, Lratd2, Mat2b, Dact1, Ifnar2, Antxrl, Cd28, Mtus1, Vmn2r73, Cad, Mns1,
Or2f2, Tufm, Trdn, Bpi, Iba57, H3c13, Tmem38a, Uprt, Gid8, Or51aa2, Spaca6, Ttc4, Phf13, Igf1, Or5b107, Smg7, Lcor, Inpp5f, Vmn1r114, Rbpj, Or5w15, Rnf17, Or9m1b, Or6s1, Bub1b,
Map3k2, Or7e169, Erh, Gle1, Slc25a43, Or8g35, Lrrtm2, Gucy1a1, Ermardl1, Polk, Myl4, Sema3e, Ascc3, Or6c214, Or5p70, Or8b56, Gm14744, Vmn1r250, Rasal2, F2r, Vmn1r82, St6galnac6, Ca6, Zfp354c, Emcn,
Slc37a3, Mcm3, Ccdc88a, Or12d12, Acot6, Pth, Vmn1r195, Papola, Vmn2r68, Yy1, Or5al6, Amy2b, Moap1, Btg1, Fam111a, Slitrk6, Anapc10, Tlr8, Tm4sf19, Wdr1, Vmn2r29, Hectd2, LOC664987, Lrtm1, Plk5,
Fam187b, Gnb1l, Dppa2, Vmn1r81, Ywhaq, Fbxw7, Ins1, Gm16451, Ptprr, Ctsh, Rigi, Or4k6, Ebpl, Lce1d, Btbd35f7, Psma8, Tcl1, Psmc3, Gm10488, H2-Q6, Mdc1, Dpf1, Cyp2c39, Mier1, Zmym1,
Dtx2, Stfa2l1, Slc22a21, Tsen15, Commd2, Hspb8, Celsr2, Vmn1r209, Ido2, Or8h8, Ccl2, Colec11, Zfp688, Fbxo22, Hoxb8, Spaca5, Tdpoz9, Luzp2, Tsn, Erbb4, Vmn2r72, Pomp, Amy1, Zfp260, Or6d12,
Vmn1r138, Or4c109, Spta1, Tigit, Or5b121, Serpinb3a, Ifitm3, Svil, Tmem59, Cyp2b19, Spopfm2, Kiss1, Fbln7, Apobec1, Zbtb18, Rundc1, Sult2a8, Gm10670, Eloa, Wiz, Ttc1, Tut7, Impact, Serpina3j, Chrac1,
Or4b1, Borcs5, Serpinb12, Vmn1r77, Ccdc142, Snx16, Tmco1, Adam18, Or8b101, Prpf40b, Gm3867, Anks1b, Zfp735, Cyp2c50, Or5b123, Acsm4, Ermardl2, Ube3d, C1s2, Lin7b, Atp6v1e2, Myl7, B3galt1, Gpr75, Vmn1r131,
Rida, Lgals3bp, Krtap9-5, Rbm8a2, Cdc23, Mtif2, Vmn2r76, Cdh12, Sigmar1, Mageb16, Dppa3, Ech1, LOC100041550, Gucy1b2, Or8g19, Krtap19-4, Anxa10, Gm16430, S100g, Gm10230, Golph3l, Styx, Gm6121, Mvp, Dppa4,
Cstpp1, Gsto2, Fndc1, Gm12250, Fundc2b, Or5b12, Amotl1, Or8b35, Coro7, Ccl27al, Or4k15b, Kank3, Ndc80, Or5j3, Pcdhga1, Or4s2b, Acer2, DUXBL, Or51v14, Irf4, Cyld, Spin2c, Wdr89, Carmil3, Or5p68,
Or2ad1, Vpreb1b, Tex11, Cd320, Armc8, H2-Q10, Or6c66, Smarcc2, Padi2, Dmtf1l, Bmal2, Or4k36, Naa16, Fam228a, Lin54, Rgl1, Vmn2r91, Glrx2, Ssty2, Pate7, Ubxn4, Vmn2r59, Or2g25, Epn2, Or5ac17,
Nol11, Tmem94, Jade1, Rpp30, Or4c122, Zswim9, Ankar, Nrf1, Or5w14, Gpr174, Vmn1r179, Ugcg, Or5g29, Or2t43, 4930486L24Rik, Or6c35, Tmem242, Or10h28, Veph1, Garin1a, Cubn, Vmn2r61, Idi2, Arl15, Krtap4-9,
Fam53b, Vmn1r68, Uap1, Ppfibp2, Hook1, Vmn2r106, Rpp40, Cwf19l1, Mdn1, Calm1, Zfp275, Vmn1r166, Or5ac24, Marf1, Olr1, Nkx3-1, Or1j16, Zfp948, Pabir2, Hmox2, Ckap5, Piezo1, Gm5591, Vmn2r42, Dach1,
Mttp, Tecta, Or1n1b, Abhd4, Polr3b, Or5ae1, Pou6f2, Or7g17, Or2t1, Arel1, Samt1, Rnf133, Vmn1r80, Prr19, Rpf1, Homer3, 5031410I06Rik, Ndufab1, Snrnp70, Morc2a, Or5k17, Pln, Acyp2, Abca6, Nme8,
Or5w1b, Hprt1, Esd, Cr2, 1700011L22Rik, Csn3, Zfand2a, Kctd12, Tm2d3, Clec1b, Ssh2, Sec61a2, Dtwd1, Pde6d, Snf8, Il22b, Adam24, Myh8, Spice1, Laptm4b, Impa2, Pramel3a, Or1e21, Acta2, Tomm5,
Rwdd3, Tsga8, Cldn16, Ptk2, Ttll13, Abcg2, Smim7, Pdss1, Cert1, Vmn1r169, Zranb1, Clec4a3, Lyz1, Edaradd, Or7a41, Arap1, Atox1, Nlgn1, Gm10487, Nr4a1, Trcg1, Cfap20dc, Srsf19, Trim31, Syne1,
Mark1, Cog7, Gpr34, Cd274, Asb5, Klhdc8a, Luc7l2, Vmn1r245, Pctp, Ap1g2, Uba1y, Mia2, Or10al2, Or10ag56, Miip, Fcrl5, Cfhr1, Asb4, Cybb, Krt24, Akr1c20, Itk, Apeh, Fam98a, Rfx6,
Mblac2, Rplp0, Ugt2a2, Ypel5, Abcb7, Vmn1r40, Dytn, Rgs8, Gm5934, Sgsm3, Or2d2, Zfp420, Ndn, Ddx27, Or5t17, Itpr1, Mrpl1, Synpo2, Or5b104, Gnb5, Or4c58, Cdc14b, Gm2012, Slc14a1, Gstm4,
Zfp707, Zfp182, AY026312, Pxt1, Cenpq, Fmr1nb, Or9k7, Nemp2, Or2n1c, Pate9, Or1e19, Armc10, Mtx2, Galnt1, Pogk, Or5m10b, Ano3, Myt1, Slc7a10, Zkscan14, 1700008O03Rik, 1700034J05Rik, LTO1, Slx, Ddx19b,
Camk2a, Sardh, Usp26, Nop14, Ppm1b, Naxe, Vps51, Cyp2j7, Dclk1, Cct3, Cntn1, Or7g25, Rapgef5, Vmn1r199, Rbm10, Tmem39b, Ilf2, Vsig4, Cgn, Tnfaip1, Il23r, Rps19, Or4c105, Rergl, Allc,
Actrt3, Prss55, Or51ah3, Gm11544, Vmn1r223, St7, Kcnq5, Or8k24, Lce6a, Zranb3, Cd300lg, Fzd7, Zfp616, Or4p7, Ogdhl, Gzme, Tmem167b, Mmut, Maged2, Bco2, Urgcp, Ino80e, BC031181, Casp12, Cgas,
Or51aa5, Vmn1r52, Xpo7, Mgat1, Mup20, Gpbp1l1, Tmx2, Apba3, Usp6nl, Eed, Vmn1r117, Kdm4c, Gm5935, Usp18, Irak1bp1, Krtap22-2, Khdc1a, Cpne8, Adamts3, 1700013G24Rik, Nudcd1, 4930447C04Rik, Spats2, Lsm10, Adat2,
Nxf2, Dpp6, Gstm2, Ap1m1, Tnfaip3, Spry3, Zfp729a, Cetn1, Ube2z, Or2ag2, Or10g6, Or5p73, Osbpl11, Or2ag18, Brcc3dc, Apoc3, Slc9a1, Or10q1, Ugt2b37, Zfp229, Krtap6-5, Zfp7, Enpp3, Or1e35, Psap,
Prl7a2, Aadacl2, Vmn1r202, Akirin2, Tbc1d31, Plscr1l1, Or10ag57, Or11h23, Rps8, Dtd2, Nars1, Pdzk1, Hycc1, Vmn1r241, Phex, AW146154, Msantd5f9, Or51k2, Ooep, Chd3, Zc3h18, Zfp322a, Rps27, Tppp, Gm4836,
Prcc, Ttc8, Man1a, Or2m12, Prpsap2, Calcr, Gm14632, Lingo2, Samd7, Pof1b, Vmn1r73, Tstd3, Or2ag20, Cep250, Or52ab4, Vmn1r175, Ifih1, Slc36a2, Or9g20, Nkapl, Slc68a1, Vmn1r258, Zfp318, Slc39a14, Gm13547,
Ldb2, Rdm1, Or8b1b, Or51f1d, Lman1l, V1ra8, Tdrd1, Plekhg1, Sell, Or6n2, Svs3a, Fscb, Vmn2r5, Armc3, Or6c38, Smok2b, Hnrnpf, Tfec, Vmn1r193, P3r3urf, Tmco2, AI661453, Elavl4, Ifi213, Hmmr,
Ccl27b, Prl8a9, Vmn1r192, Ccr6, Vmn2r101, Cpt2, Or8b44, Kntc1, A1bg, 1810009A15Rik, Ccar2, Vmn1r132, Il2ra, Or13p5, Rsad2, Tmprss11e, Lrrc72, Cyp3a13, Nktr, Eddm13, Or4f56, Hbq1b, Nkain3, Sh2d2a, Hapln2,
Cntn5, Or5k3, Mageb5, Vsnl1, Bsph1, Sgpp2, Ift43, Stard5, Plpp3, Or7g32, Otulin, Carnmt1, Spz1, Nedd4, Cyp2c29, Or4k41, Homer2, Tnfsf12, Apmap, Galnt7, Tmem184c, Fbp2, Or2g7, Man1b1, Tas2r105,
Rbbp5, Or13c3, Tspan8, Slx4ip, Prr5l, Yes1, Kpna2, Herpud1, Cga, Ifit1bl1, Or4c121, Fads2b, Rtn4ip1, Mrpl4, Plekhm3, Cwf19l2, Or8g21, Fam50b, Sytl2, Uchl3, Dnajc24, Phf3, Or2w2, Kcnk4, Vmn2r102,
Slc13a4, Snrnp35, Scpep1, Rab21, Vmn1r247, Vmn1r194, Defa27, Vmn1r176, Btc, Akr1c6, Endov, Psg18, Homez, Utp23, Or8b54, Or8g33, Dync2li1, Ctr9, Lum, Gfm2, Foxred2, Mastl, Mlph, Papss2, Or6c207,
Gvin1, Wdr74, Glra3, Rtp1, Tbc1d14, Ipo7, Tspan4, Amelx, Cadm1, Hps3, Or11g25, Dcun1d3, Pramel1, Or5p53, Lrr1, Iqcf6, Ifi35, Ddx47, Coq7, Ttc32, Ncapg, Pbxip1, RAB1, Arhgef6, Hephl1,
Cd3e, Btbd35f28, Lipm, Pgap2, Or7g31, Fzd2, Hkdc1, Smim26, Prl7c1, Ugt2b1, Or4c35, Pdc, Defb52, Gnpat, Otud6a, Pate4, Slc26a7, Vmn2r65, Prss2, Atp1b3, Chrna5, Orc2, Bex1, Or5ac20, Pigf,
Or52e15, Or4a78, IL1F9, Sil1, Gm5169, Klhl11, Cul2, Tank, Or4c11c, Galnt13, Nav3, Sfswap, Lpp, Slc25a54, Rasl2-9, Dleu7, Hdac7, Klra4, Lrp4, Vmn1r167, Tm4sf1, Pibf1, Ang5, Vmn2r78, Gm7244,
Fbxw17, Atp10d, Tmem176a, Set, Arhgap33, Xaf1, Csad, Csrnp1, Ddx24, Gm8817, Ncam1, Or5b117, Zfp759, Or8b1, Ankrd10, Ppil2, Nkx2-6, Gdap1, Ccdc68, Krt34, Or6c216, Mafa, Lsg1, Gzmd, Or9m2,
Lyg2, Trim58, Capza3, Or4f52, Trmt10c, Tnrc6b, Napepld, Rpl5, U2af1l4, Spink10, Klra12, Sst, Ccdc192, Or8w1, Hoxc4, Vmn1r201, Senp6, Tbc1d13, Igfbp1, Cdh18, Eif4g1, Myo6, Gne, Zswim5, Nup58,
LOC100040160, Zkscan5, Or7e168, Sult2a5, Or2d2b, Or8c16, Sfmbt2, Stfa2, Rcor3, Psme1, Or8a1, Fgf7, Ttc21b, Pde4b, Mcmdc2, Stx4a, Dusp18, Nkx1-2, Gm14525, Cltb, Pdhx, Il18, Map3k4, Golt1a, Lhfpl3,
Slc2a12, Or4k35, Or8u3, Pramel57, Ythdc1, Acvr1b, Cflar, Gm57858, Jade3, Or10d4c, Msantd4, D3Ertd751e, Or4a68, Dnmt1, Or5o1, Itgb5, Rbfox2, Rufy3, Gm11992, Unkl, Slc12a9, Pp2d1, Or5an1c, Or5m11, Heatr5a,
Or51a7, Vmn2r9, Rnf125, Nme9, Vmn1r23, Or10a48, Trim52, Or5m8, Lima1, Zfp598, Dhrs9, Dido1, Rab29, Or1j11, Or6c2, Uqcrb, Lin37, Jam3, Mkrn2, Mppe1, Crcp, Cldn34b2, Fam229b, Ccdc28a, Myo15a,
Vmn1r188, Tchh, Or5l14, Zkscan16, Tent5d, AI464131, Or1e30, Sox4, Ap4s1, Ablim1, Or8u10, Phf21b, Tmem270, Ubxn6, Uchl1, Or10d4b, Cyp4f37, Prl2b1, Crem, Hoxa9, Prorp, Or51k1, H2-M5, Btbd35f14, Sinhcaf,
Or10ag59, Vmn2r97, Ier3ip1, H2-Aa, B3gnt6, Pym1, Vmn1r148, Acsm3, Pex2, H2-Ea, Cep97, Akr1c12, Ncf1, Timm50, Iars1, Mydgf, Pcdh11x, Cox7a1, Itpk1, Ly6g6d, Or11h6, Fam178b, Trpd52l3, Arf5, Ahcyl1,
Or5p6, Kif9, Spata31e3, Gm10058, Bpifa1, Tbc1d25, Or5m5, Mansc4, Or4a71, Or5t9, LOC100040223, Add1, Tlr3, Hsd17b6, Fbxo33, Tesk2, Zkscan1, Bpgm, Ncf2, Vmn1r226, Lrrc19, Tll2, Tceal9, Or13a28, MGC107098,
Aplnr, Ripply1, Or1e29, Tpt1, Vmn2r121, Ehmt1, Rbm45, Cep170, Irf7, Or8a1b, Cpb2, Vmn2r103, Mynn, Melk, Ufd1, Or12e8, Speer4f1, Clec3a, Pfkfb4, Sprr3, LOC100504473, LOC382133, Tvp23b, 1700008P02Rik, Tas2r131,
Lrrc3c, Trarg1, Dnm3, Mplkipl1, Pet117, Pcdhga12, Or56b34, Atad5, Or8b43, Cdc73, Ccdc90b, Setd3, Or2n1d, Ncoa5, Nsa2, Pcdhb16, Tjp1, Inava, 4933436I01Rik, Rpa2, Ndst3, LOC100039753, Slc7a8, Prune2, Tbl3,
Or5an1b, Gp6, Tmprss11f, Slc22a4, Srsf12, Cplane1, Gpat4, Phkg2, Slc16a4, Nde1, Abcc2, Slc7a11, Or8b52, Sptan1, Foxn2, Med27, Slc10a3, Taf1, Spock3, Nsd2, Parg, Abcd4, Cdh17, Leap2, Vmn1r227,
Hacd2, Ormdl1, Phyhd1, Or56b2, Klhl20, Hsd3b4, Aven, Or7g22, Zfp661, Izumo3, Or9i1, Sprr2d, Bfsp2, Spp1, Fndc3c1, Nr1h4, Gm5617, Kat14, Zbtb26, Rtl3, Rnf26, Vmn1r30, Krtap1-3, Actn4, Hivep3,
Prss3l, Pcdha5, Klra7, Trpm6, Vmn2r30, Srsf5, Cd44, Pcsk7, Vmn1r59, Acss2, Vmn2r92, Tmc5, Ppil1, Ssx2ip, Tomt, Or5an1, Or7g18, Zfp874b, BC030476, Dynlrb1, Radx, Shcbp1, Rhoa, Krtap16-1, Gemin5,
Nop56, Gbp2, Ccdc77, Pcdha11, Nanos3, Rpl27, Mier3, Ackr4, Vmn2r85, Scai, Or51q1c, Vmn1r255, Vmn2r70, Yju2b, Lix1l, Prl2a1, Sftpa1, Zfp574, Cd36, Dnaja2, Slc39a12, Zfp26, Cylc1, Washc3, Naip5,
Aspm, Spag6, Cep89, Or5ac22, Vmn2r54, Gm10486, Or51ab3, Dnah11, Ube2u, Lims1, Ipo11, Pla2g4a, Insl6, Vmn2r93, Mybbp1a, Slc9b1, Rps24, Trp63, LOC100042428, Or51b6b, Vmn1r240, Selp, Or51i2, B230219D22Rik, Vmn1r178,
Schip1, Srsf11, Btnl9, Uba52, Cyp2g1, Cylc2, Or13c7d, Klf14, Abhd10, Defb48, Kpna6, Pde1c, Spmap2l, Tonsl, B3gnt9, Lipt2, Mtdh, Gria1, Esp34, Gcnt3, Pdlim1, Crisp4, Itgax, Or4c11b, Lrrc69,
Vmn1r64, Trim33, BC096441, Prps1l3, Smarcad1, Or12e1, Htr1a, Or4k1, Ecd, Mipol1, Tssk5, Or6c70, Reck, Vmn1r174, Or8g2, Gltp, Marchf1, Negr1, Adarb2, Or4a80, Or52a5b, Ugt8a, Zfp810, H2-Q9, Gm10665,
Ncstn, Or10ak12, Or2w4, Fzd9, Tmem174, Vmn2r57, Nxt2, Rpl10, Zfp712, Smad4, Or9g10, 4921539E11Rik, St8sia3, Nanos2, Vmn1r213, Zfp93, Vmn1r207, Or4c11, Cd34, Nup35, Tekt3, Clic1, Acat3, Slfn8, Mapkapk3,
Rab19, Sh3kbp1, Aadacl2fm2, Or10d1, D16Ertd472e, Brat1, Bcap29, Rffl, Gprc6a, Fbl, Cntnap3, Cep70, Hsd17b11, Tex13c1, Mettl16, Krtap15-1, Rmi2, Rpl8, Vmn2r94, Ube4b, Manba, Cetn4, Or6k8, Usp54, Fabp9,
Vmn1r211, Exd2, Ndufa10, Or8k17, Or52x1, Zfp157, Aadac, Olfm3, Atrnl1, Vmn1r170, Rap2c, Rnase4
